Organism: Homo sapiens
Source: MSigDB 2026.2.Hs, GO biological process

Members (12):
ADAM17, BAP1, CDH17, CITED2, FADD, NFKBIZ, NKX2-5, PCID2, PITX2, RIPK3, TCF21, TRAF3IP2

Gene list: GOBP_SPLEEN_DEVELOPMENT
spleen development
Exact source: GO:0048536
